Set: PTPN21
Species: Homo sapiens
Database: Harmonizome dataset DEPOD Substrates of Phosphatases
Description: protein tyrosine phosphatase, non-receptor type 21. The protein encoded by this gene is a member of the protein tyrosine phosphatase (PTP) family. PTPs are known to be signaling molecules that regulate a variety of cellular processes including cell growth, differentiation, mitotic cycle, and oncogenic transformation. This PTP contains an N-terminal domain, similar to cytoskeletal- associated proteins including band 4.1, ezrin, merlin, and radixin. This PTP was shown to specially interact with BMX/ETK, a member of Tec tyrosine kinase family characterized by a multimodular structures including PH, SH3, and SH2 domains. The interaction of this PTP with BMX kinase was found to increase the activation of STAT3, but not STAT2 kinase. Studies of the similar gene in mice suggested the possible roles of this PTP in liver regeneration and spermatogenesis. [provided by RefSeq, Jul 2008] (NCBI Entrez Gene Database, 11099)
Link: http://www.koehn.embl.de/depod/showp.php?gene=PTPN21
Set type: phosphatase
Association: substrate-phosphatase associations from curation of literature and protein informatics databases
Measurement: association by data aggregation

Genes (1):
SRC
